Organism: Mus musculus
Source: miEAA, TransmiR Transcription factors precursor

microRNAs (145):
mmu-mir-103-1 mmu-mir-9-2 mmu-mir-7665 mmu-mir-7013 mmu-mir-877 mmu-mir-5123 mmu-mir-5133 mmu-mir-7026 mmu-mir-7662 mmu-mir-8106 mmu-mir-6928 mmu-mir-3083b mmu-mir-1970c mmu-mir-7024 mmu-mir-6913 mmu-mir-6931 mmu-mir-101b mmu-mir-7041 mmu-mir-664 mmu-mir-7042 mmu-mir-7083 mmu-mir-8102 mmu-mir-7020 mmu-mir-32 mmu-mir-484
mmu-mir-6911 mmu-mir-6934 mmu-let-7b mmu-mir-5134 mmu-mir-6380 mmu-mir-8116 mmu-mir-6960 mmu-mir-3084-1 mmu-mir-3535 mmu-mir-5617 mmu-mir-7082 mmu-mir-6392 mmu-mir-12197 mmu-mir-7647 mmu-mir-6769b mmu-mir-702 mmu-mir-12185 mmu-mir-3075 mmu-mir-6954 mmu-mir-5113 mmu-mir-100 mmu-mir-7650 mmu-mir-7003 mmu-mir-7043 mmu-mir-7089
mmu-mir-7074 mmu-mir-7036b mmu-mir-7049 mmu-mir-6921 mmu-mir-6541 mmu-mir-3082 mmu-mir-210 mmu-mir-7061 mmu-mir-1949 mmu-mir-8112 mmu-mir-12204 mmu-mir-92b mmu-mir-1249 mmu-mir-6965 mmu-mir-6236 mmu-mir-704 mmu-mir-8120 mmu-mir-7053 mmu-mir-5100 mmu-mir-5616 mmu-mir-7031 mmu-mir-148b mmu-mir-6910 mmu-mir-33 mmu-mir-6999
mmu-mir-6929 mmu-mir-6959 mmu-mir-707 mmu-mir-5618 mmu-mir-6945 mmu-mir-339 mmu-mir-7653 mmu-mir-7115 mmu-mir-7018 mmu-mir-8103 mmu-mir-705 mmu-mir-6943 mmu-mir-7000 mmu-mir-346 mmu-mir-491 mmu-mir-6967-1 mmu-mir-7048 mmu-mir-5116 mmu-mir-1946b mmu-mir-1198 mmu-mir-101c mmu-mir-6922 mmu-let-7c-2 mmu-mir-3474 mmu-mir-5627
mmu-mir-6930 mmu-mir-7236 mmu-mir-12191 mmu-mir-6990 mmu-let-7a-2 mmu-mir-744 mmu-mir-8118 mmu-mir-6956 mmu-mir-5623 mmu-mir-193a mmu-mir-8093 mmu-mir-1938 mmu-mir-7054 mmu-mir-6403 mmu-mir-5131 mmu-mir-3091 mmu-mir-22 mmu-mir-7085 mmu-mir-7116 mmu-mir-1982 mmu-mir-7045 mmu-mir-7032 mmu-mir-8098 mmu-mir-6418 mmu-mir-7009
mmu-mir-6967-2 mmu-mir-7071 mmu-mir-6904 mmu-mir-6970 mmu-mir-12186 mmu-mir-709 mmu-mir-7038 mmu-mir-3572 mmu-mir-324 mmu-mir-12180 mmu-mir-3101 mmu-mir-6546 mmu-mir-6407 mmu-mir-125b-1 mmu-mir-7008 mmu-mir-9b-2 mmu-mir-6908 mmu-mir-6971 mmu-mir-343 mmu-mir-8101

microRNA set: Kdm6b
